# translation regulator activity

Organism: Canis lupus familiaris
Source: Gene Ontology annotations
Aspect: molecular function
Evidence codes: IBA biological aspect of ancestor; IEA electronic annotation

Any molecular function involved in the regulation of initiation, activation, perpetuation, repression or termination of polypeptide synthesis at the ribosome.

Genes annotated directly (2):
- CNBP (CCHC-type zinc finger nucleic acid binding protein): enables, IBA
- ZCCHC13 (zinc finger CCHC-type containing 13): enables, IBA

Genes annotated directly: enables, IEA (15):
A0A8I3QJS7 AIRE CPEB1 CPEB2 CPEB3 CPEB4 FMR1 FXR1 FXR2 HHEX IGF2BP1 NEURL1 PRRC2A PRRC2C RACK1

Further genes annotated to more specific terms (22):
- BOLL (boule homolog, RNA binding protein)
- CIRBP (cold inducible RNA binding protein)
- CTIF (cap binding complex dependent translation initiation factor)
- DAZL (deleted in azoospermia like)
- DHX29 (DExH-box helicase 29)
- EIF4EBP1 (eukaryotic translation initiation factor 4E binding protein 1)
- EIF4EBP2 (eukaryotic translation initiation factor 4E binding protein 2)
- EIF4EBP3 (eukaryotic translation initiation factor 4E binding protein 3)
- GIGYF2 (GRB10 interacting GYF protein 2)
- IFRD2 (interferon related developmental regulator 2)
- LARP1 (La ribonucleoprotein 1, translational regulator)
- MIF4GD (MIF4G domain containing)
- PAIP1 (poly(A) binding protein interacting protein 1)
- PAIP2 (poly(A) binding protein interacting protein 2)
- PAIP2B (poly(A) binding protein interacting protein 2B)
- PURA (purine rich element binding protein A)
- SAMD4A (sterile alpha motif domain containing 4A)
- SAMD4B (sterile alpha motif domain containing 4B)
- TRIM71 (tripartite motif containing 71)
- ZFP36 (ZFP36 ring finger protein)
- ZFP36L1 (ZFP36 ring finger protein like 1)
- ZFP36L2 (ZFP36 ring finger protein like 2)

Identifier: GO:0045182
Parent terms: is a molecular_function
Child terms with annotated genes: translation activator activity (7); translation repressor activity (19)
